Organism: Caenorhabditis elegans
Source: WormCat

Genes (46):
- cdc-42 (Cell division control protein 42 homolog)
- ced-10 (Ras-related protein ced-10)
- chw-1 (CHp/Wrch Rho-like protein homolog)
- crp-1 (Cdc-42 Related Protein)
- cyk-4 (Rac GTPase-activating protein 1)
- dnbp-1 (SH3 domain-containing GRB2-like protein;SH3 domain-containing protein)
- ect-2 (Protein ECT2)
- ephx-1 (SH2 domain-containing protein)
- exc-5 (DH domain-containing protein)
- gei-1 (START domain-containing protein)
- gex-2 (Cytoplasmic FMR1-interacting protein homolog)
- gex-3 (Membrane-associated protein gex-3)
- git-1 (Arf-GAP domain-containing protein)
- let-502 (Rho-associated protein kinase let-502)
- mig-2 (Ras-related C3 botulinum toxin substrate 1;Signal recognition particle protein)
- pac-1 (GTPase-activating protein pac-1;PH domain-containing protein;Rho-GAP domain-containing protein)
- pes-7 (Calponin-homology (CH) domain-containing protein)
- pix-1 (SH3 domain-containing protein)
- prhg-1 (Pleckstrin homology domain-containing family G member 7)
- rac-2 (Ras-related protein rac-2)
- rack-1 (Small ribosomal subunit protein RACK1)
- rga-1 (Rho GTPase-activating protein 68F;Rho-GAP domain-containing protein)
- rga-2 (Rho GTPase-activating protein 20)
- rga-4 (Rho-GAP domain-containing protein)
- rga-5 (Rho-GAP domain-containing protein)
- rga-6 (Rho-GAP domain-containing protein)
- rga-9 (Rho-GAP domain-containing protein)
- rhgf-1 (Guanine nucleotide exchange factor)
- rhgf-2 (DH domain-containing protein)
- rhi-1 (putative rho GDP-dissociation inhibitor)
- rho-1 (Ras-like GTP-binding protein rhoA)
- rrc-1 (GTPase-activating protein rrc-1)
- spv-1 (F-BAR domain-containing protein;Spermathecal Physiology Variant)
- srgp-1 (Rho-GAP domain-containing protein)
- T04C9.1 (Rho GTPase-activating protein 26;SH3 domain-containing protein)
- tag-243 (Costars domain-containing protein)
- tag-325 (Rho-GAP domain-containing protein;WW domain-containing protein tag-325)
- tag-52 (Putative protein tag-52)
- tag-77 (FYVE, RhoGEF and PH domain-containing protein tag-77)
- tiam-1 (DH domain-containing protein)
- uig-1 (PH domain-containing protein;Protein vav)
- vav-1 (Protein vav;Protein vav-1)
- Y54G2A.32 (DUF148 domain-containing protein)
- Y71H2AM.12 (Ras-related protein Rab-18)
- Y92H12BL.4 (MTTase N-terminal domain-containing protein)
- Y92H12BM.1 (WW domain-containing protein)

Category: Signaling: small GTPase: Rho/Rac
